Organism: Gallus gallus
Source: Gene Ontology annotations
Aspect: molecular function
Evidence codes: IBA biological aspect of ancestor; IEA electronic annotation; ISS sequence or structural similarity

Genes annotated directly (3):
- GFER (growth factor, augmenter of liver regeneration): enables, IEA; IBA
- QSOX2: enables, IEA; IBA
- QSOX1: enables, IEA; IBA; ISS

GO term: flavin-dependent sulfhydryl oxidase activity
Catalysis of the reaction: [protein]-dithiol + O2 = [protein]-disulfide + H2O2 using FAD as a cofactor, leading to formation of disulfide bridges in proteins.
Identifier: GO:0016971
Synonyms: flavin-linked sulfhydryl oxidase activity
Parent terms: is a protein-disulfide reductase activity; is a thiol oxidase activity
